Organism: Homo sapiens
Source: Enrichr library Rare Diseases AutoRIF Gene Lists
Set type: genes associated with a disease
Resource: https://amp.pharm.mssm.edu/geneshot/

Genes (98):
- PLOD2 (procollagen-lysine,2-oxoglutarate 5-dioxygenase 2)
- CAST (calpastatin)
- ADM (adrenomedullin)
- SBDS (SBDS ribosome maturation factor)
- SERPINH1 (serpin family H member 1)
- BGN (biglycan)
- CCS (copper chaperone for superoxide dismutase)
- BMP4 (bone morphogenetic protein 4)
- PLS3 (plastin 3)
- CAD (carbamoyl-phosphate synthetase 2, aspartate transcarbamylase, and dihydroorotase)
- SP7 (Sp7 transcription factor)
- SOST (sclerostin)
- PPIB (peptidylprolyl isomerase B)
- CRTAP (cartilage associated protein)
- NOTUM (notum, palmitoleoyl-protein carboxylesterase)
- P4HB (prolyl 4-hydroxylase subunit beta)
- MSX2 (msh homeobox 2)
- ALB (albumin)
- FKBP10 (FKBP prolyl isomerase 10)
- PAX9 (paired box 9)
- MARS1 (methionyl-tRNA synthetase 1)
- P3H1 (prolyl 3-hydroxylase 1)
- TG (thyroglobulin)
- TMEM38B (transmembrane protein 38B)
- DSPP (dentin sialophosphoprotein)
- WNT10A (Wnt family member 10A)
- KLK4 (kallikrein related peptidase 4)
- LAMA2 (laminin subunit alpha 2)
- TNFSF11 (TNF superfamily member 11)
- ADA (adenosine deaminase)
- DKK1 (dickkopf Wnt signaling pathway inhibitor 1)
- MMP20 (matrix metallopeptidase 20)
- IL2 (interleukin 2)
- BMP2 (bone morphogenetic protein 2)
- SPARCL1 (SPARC like 1)
- GAN (gigaxonin)
- LRP5 (LDL receptor related protein 5)
- ALPL (alkaline phosphatase, biomineralization associated)
- TGFBR2 (transforming growth factor beta receptor 2)
- VDR (vitamin D receptor)
- RUNX2 (RUNX family transcription factor 2)
- SCD (stearoyl-CoA desaturase)
- AXIN2 (axin 2)
- COL2A1 (collagen type II alpha 1 chain)
- SMOC2 (SPARC related modular calcium binding 2)
- POLE (DNA polymerase epsilon, catalytic subunit)
- ATF4 (activating transcription factor 4)
- MMP9 (matrix metallopeptidase 9)
- GCA (grancalcin)
- SPP1 (secreted phosphoprotein 1)
- TLL1 (tolloid like 1)
- COL1A2 (collagen type I alpha 2 chain)
- AFF1 (ALF transcription elongation factor 1)
- REN (renin)
- MEP1B (meprin A subunit beta)
- EDA (ectodysplasin A)
- WNT1 (Wnt family member 1)
- SACK1H (scaffolding CK1 anchoring protein H)
- IBSP (integrin binding sialoprotein)
- MT3 (metallothionein 3)
- FGFR3 (fibroblast growth factor receptor 3)
- SPARC (secreted protein acidic and cysteine rich)
- ENOPH1 (enolase-phosphatase 1)
- STAR (steroidogenic acute regulatory protein)
- EGF (epidermal growth factor)
- SMPD3 (sphingomyelin phosphodiesterase 3)
- COL1A1 (collagen type I alpha 1 chain)
- F2 (coagulation factor II, thrombin)
- HP (haptoglobin)
- AFM (afamin)
- STS (steroid sulfatase)
- CA2 (carbonic anhydrase 2)
- TGFB1 (transforming growth factor beta 1)
- DSP (desmoplakin)
- RAN (RAN, member RAS oncogene family)
- DMP1 (dentin matrix acidic phosphoprotein 1)
- DCN (decorin)
- COL17A1 (collagen type XVII alpha 1 chain)
- MEPE (matrix extracellular phosphoglycoprotein)
- FGF5 (fibroblast growth factor 5)
- FDPS (farnesyl diphosphate synthase)
- AMELX (amelogenin X-linked)
- SMPD1 (sphingomyelin phosphodiesterase 1)
- SEC24D (SEC24 homolog D, COPII component)
- PGD (phosphogluconate dehydrogenase)
- ADO (2-aminoethanethiol dioxygenase)
- BMP1 (bone morphogenetic protein 1)
- MEP1A (meprin A subunit alpha)
- ENAM (enamelin)
- MOK (MOK protein kinase)
- AMBN (ameloblastin)
- EFS (embryonal Fyn-associated substrate)
- TRPS1 (transcriptional repressor GATA binding 1)
- MSX1 (msh homeobox 1)
- SERPINF1 (serpin family F member 1)
- IFITM5 (interferon induced transmembrane protein 5)
- DLX3 (distal-less homeobox 3)
- ADAMTS2 (ADAM metallopeptidase with thrombospondin type 1 motif 2)

Set: Dentinogenesis imperfecta 1
